ETV3L (ETS variant transcription factor 3 like)
Homo sapiens, ChEA3 tissue library, colon

Content: genes co-expressed with the factor in samples of this tissue

Co-expressed genes (300):
OR3A1, OR6C71P, RP11-466J24.1, OR5AL2P, OR9L1P, ATG3P1, MYH8, XXBAC-BPGBPG24O18.1, PRAMEF11, PRAMEF32P, EIF4A1P8, ANAPC10P1, OR7G2, ACE3P, UBTFL1, NLRP13, MAP3K19, ERVV-1, PRMT5P1, FAM197Y9, KYNUP1, CTB-23I7.3, FAM47A, OOSP2, AC010141.8,
MTND5P34, BPIFB5P, KB-1582A10.2, RPL29P32, UBDP1, PRAMEF17, PRAMEF1, RP11-766F14.2, OR1P1, POM121L3P, AF228730.13, RP5-930J4.5, OR5AC4P, RP11-576N17.4, XXYAC-YM21GA2.1, HAUS8P1, VN1R32P, POM121L4P, SLC9B1P3, RP4-604G5.3, OR5BB1P, MGAT2P2, CTB-31N19.4, OFD1P4Y, RP1-69B13.2,
OR4D1, CTD-2165H16.3, OR5M2P, LL22NC03-88E1.17, PPP3R2, OR52S1P, CCDC54, RP11-56H16.1, C18orf63, ZSWIM5P2, CENPIP1, TRMT112P7, OR5BH1P, RP11-118N24.2, DEFA7P, MTND4P5, RPSAP27, RP11-501M7.1, TNN, ZP4, APOBEC2, TCP10L2, RP11-614F17.1, CTC-499B15.1, OR4G11P,
DUX4L37, CTXN3, HSFY4P, U66059.29, TPRX1P1, RP5-1136G13.1, SPRR4, HMGB3P3, OR4A40P, Z84721.4, AP000403.3, RBMXP2, DPRXP5, PANX3, RBMY1D, CCNQP1, HMGB3P27, OR4D5, OR52R1, ZNF519P1, RPL6P9, RP11-14I2.2, RP11-204E4.4, AC115283.1, RP11-460B17.1,
ACNATP, RP11-944L7.6, MTCYBP31, MRPL51P2, KRTAP19-1, RP11-368N21.1, GPATCH11P1, WARS2P1, BLACE, RAET1M, OR52H1, AC016907.2, AP000435.3, ART2BP, NPM1P52, MLECP1, GNAI2P2, ZNF736P11Y, RP11-697E23.1, RP3-382I10.2, RPL21P126, RP11-407P18.1, MTND4P28, OR2H4P, RP11-111F5.1,
PSAT1P2, RP11-726G23.12, CRYGA, RP11-1217F2.22, HTR1E, OR4V1P, RP5-1119A7.11, SLC9C2, OOSP1P1, RP1-288M22.1, RP11-257I8.1, SSR1P2, PRAMEF29P, RP11-421H10.2, OR10H3, OR7G1, RP4-562J12.1, OR52Q1P, RP11-155G15.3, MTND4P21, VN1R76P, RPL17P46, DEFB132, ARL5AP3, OR5BR1P,
OR6K4P, CTD-2210A23.1, CTC-441N14.4, RP11-642E20.3, ZPBP, AC006499.6, DDX43P2, OR5E1P, MTCO2P21, AC060834.2, RPL17P45, RP11-149P14.1, GOLGA6L6, MTCO1P49, GTF3AP5, RP5-879K22.1, AP000350.7, CYB5AP4, DEFB107B, RP11-812D23.1, OR4A45P, MED6P1, OFD1P7Y, ARL6IP1P1, OR8D1,
TRIM64EP, RP11-525E9.1, RP11-453D21.1, PATE1, EIF4A1P1, RNF19BPY, HMGB3P1, MTND1P7, OFD1P9Y, FAM197Y2, RP11-292K15.2, CTBP2P2, RAD23BP3, YTHDF2P1, RBMY2OP, REXO1L4P, RP1-91N13.1, RP11-769N22.2, RP11-2L13.1, XXBAC-BPG34I8.3, OR10A6, RP1-202I21.3, Z95114.7, PDCL2, CTC-360J11.7,
ATF1P1, RBM22P13, PA2G4P2, MTND1P27, AHCYP7, MRPS35P3, AL672296.1, MEIG1, RP11-429P3.2, RPL30P16, RP11-286B5.1, RP11-268I9.1, RP11-474C8.3, ZNF733P, RP3-468B3.4, RP11-794P6.2, OFD1P3Y, OR56A5, C2orf69P2, UBE2D3P4, TRIM49B, MTND4P1, TMEM114, RPS2P45, MRGPRD,
CTC-463N11.1, RP11-571E6.4, RP11-24M17.5, RP4-775D17.1, RP11-31H15.2, OR8S1, RFPL4AP1, RP11-703P11.1, SPATA16, RP11-560O20.1, BNIP3P29, OR7A10, RP11-1109M24.15, CERS3, RTL4, GAPDHP16, AC011515.2, RP11-325K19.2, RP11-561N12.8, KASH5, RP11-748L13.2, AC093698.4, MTND2P19, ZSWIM2, OR10J4,
RP11-355B11.1, SV2C, CDY22P, PRAMEF6, LYPLA2P2, OR5AK3P, RP11-710E1.1, ZNF705G, TMPRSS12, SLC5A4P1, MTCYBP20, B3GALNT1P1, CH17-223I5.10, CNTNAP3P1, OR5AN1, RP11-153F5.2, FBXO39, RPL7P34, KRTAP19-7, DPPA2, OR7E35P, BCL2L12P1, OR7E87P, PGBD4P2, PPIAL4G,
MTCO2P17, PTCHD3, RP13-213K19.1, FAR2P1, VN1R69P, AC092421.1, TBX22, DEFB108B, AC007742.3, ELOCP26, CTC-429C10.7, RP11-211A18.2, HMGB3P23, OR12D3, RP11-499P1.1, ADAM24P, RP11-383B24.3, RP11-72B4.2, OR2G3, SLC35G3, ANKRD30A, ZNF886P, TSPY11P, TRIM51, CTD-2045M21.1
